EIF3K (Homo sapiens): relations recorded in MSigDB transcription factor motif sets

EIF3K has its expression controlled by E2F1; ELF2; ELK1; ETS1; ETS2; NRF1; TFDP1.